microRNA set: PEG3
Species: Homo sapiens
Database: miEAA, NPInter mature

microRNAs (44):
- hsa-miR-1208
- hsa-miR-124-3p
- hsa-miR-130a-3p
- hsa-miR-138-2-3p
- hsa-miR-16-2-3p
- hsa-miR-186-3p
- hsa-miR-195-3p
- hsa-miR-2115-3p
- hsa-miR-26a-1-3p
- hsa-miR-26a-2-3p
- hsa-miR-26b-3p
- hsa-miR-3132
- hsa-miR-3144-3p
- hsa-miR-3145-3p
- hsa-miR-335-3p
- hsa-miR-34c-3p
- hsa-miR-373-3p
- hsa-miR-380-3p
- hsa-miR-383-5p
- hsa-miR-425-3p
- hsa-miR-4275
- hsa-miR-4325
- hsa-miR-4330
- hsa-miR-491-3p
- hsa-miR-495-3p
- hsa-miR-513b-5p
- hsa-miR-514a-3p
- hsa-miR-514b-3p
- hsa-miR-542-3p
- hsa-miR-544a
- hsa-miR-548g-3p
- hsa-miR-548l
- hsa-miR-551b-3p
- hsa-miR-555
- hsa-miR-563
- hsa-miR-5688
- hsa-miR-578
- hsa-miR-590-3p
- hsa-miR-607
- hsa-miR-616-3p
- hsa-miR-653-5p
- hsa-miR-656-3p
- hsa-miR-888-3p
- hsa-miR-940
